Relations of Homo sapiens MROH7 in MSigDB transcription factor motif sets, through Pathway Commons

MROH7 has its expression controlled by AR; ESR1; ESRRA; PCBP1.